Organism: Homo sapiens
Source: GeneSigDB
Tissue: Lymphoma
Study organism: Human
Platform: affy_U133Plus2
Source paper: PMID 17284527, Table31

Genes (26):
- ADAR (adenosine deaminase RNA specific)
- ANKIB1 (ankyrin repeat and IBR domain containing 1)
- CCR7 (C-C motif chemokine receptor 7)
- CD47 (CD47 molecule)
- ELF2 (E74 like ETS transcription factor 2)
- HOXA7 (homeobox A7)
- ID2 (inhibitor of DNA binding 2)
- IFI44 (interferon induced protein 44)
- IFI44L (interferon induced protein 44 like)
- IFIT2 (interferon induced protein with tetratricopeptide repeats 2)
- IFIT3 (interferon induced protein with tetratricopeptide repeats 3)
- KMT2C (lysine methyltransferase 2C)
- MYLIP (myosin regulatory light chain interacting protein)
- POU2F1 (POU class 2 homeobox 1)
- SP100 (SP100 nuclear body protein)
- SP110 (SP110 nuclear body protein)
- SP4 (Sp4 transcription factor)
- TAF1 (TATA-box binding protein associated factor 1)
- TFAP2A (transcription factor AP-2 alpha)
- TRERF1 (transcriptional regulating factor 1)
- TRIM25 (tripartite motif containing 25)
- TRIM38 (tripartite motif containing 38)
- TRIM52 (tripartite motif containing 52)
- USP8 (ubiquitin specific peptidase 8)
- ZNF12 (zinc finger protein 12)
- ZNF148 (zinc finger protein 148)

Signature: Lypmhoma_Leval07_28genes
Table 3. Genes overexpressed in PTCL-u compared to AITL
